GO term: glutamyl-tRNA aminoacylation
Species: Candidozyma auris
Database: Gene Ontology annotations
Description: The process of coupling glutamate to glutamyl-tRNA, catalyzed by glutamyl-tRNA synthetase. The glutamyl-tRNA synthetase is a class-I synthetase. The activated amino acid is transferred to the 2'-OH group of a glutamic acid-accetping tRNA. The 2'-O-aminoacyl-tRNA will ultimately migrate to the 3' position via transesterification.
Identifier: GO:0006424
Parent terms: is a tRNA aminoacylation for protein translation
Aspect: biological process
Evidence codes: IEA electronic annotation

Genes annotated directly (3):
- B9J08_000356: acts upstream of or within, IEA
- CJI97_000356: acts upstream of or within, IEA
- CJI97_001450: acts upstream of or within, IEA
